Compound: GYKI53655
Species: Homo sapiens
Database: DGIdb

Targets (4):
- GRIA1 (glutamate ionotropic receptor AMPA type subunit 1): inhibitor; GuideToPharmacology
- GRIA2 (glutamate ionotropic receptor AMPA type subunit 2): inhibitor; GuideToPharmacology
- GRIA3 (glutamate ionotropic receptor AMPA type subunit 3): inhibitor; GuideToPharmacology
- GRIA4 (glutamate ionotropic receptor AMPA type subunit 4): inhibitor; GuideToPharmacology
